microRNA set: GO0010867 positive regulation of triglyceride biosynthetic process
Species: Rattus norvegicus
Database: miEAA, miRWalk GO mature

microRNAs (3):
- rno-miR-125a-3p
- rno-miR-455-5p
- rno-miR-125a-5p
